# L-arginine import across plasma membrane

Organism: Candidozyma auris
Source: Gene Ontology annotations
Aspect: biological process
Evidence codes: IEA electronic annotation

The directed movement of L-arginine from outside of a cell, across the plasma membrane and into the cytosol.

Genes annotated directly (1):
- B9J08_005564: acts upstream of or within, IEA

Identifier: GO:0097638
Synonyms: L-arginine import into cell
Parent terms: is a amino acid import across plasma membrane; is a L-arginine transmembrane transport
